Chromosome 8
Rattus norvegicus, miEAA, miRBase Chromosomes precursor

microRNAs (20):
- rno-mir-6330
- rno-mir-6329
- rno-mir-711
- rno-mir-34c
- rno-mir-184
- rno-mir-191a
- rno-mir-128-2
- rno-mir-425
- rno-let-7g
- rno-mir-125b-1
- rno-mir-191b
- rno-mir-190a-1
- rno-mir-138-1
- rno-mir-628
- rno-let-7a-2
- rno-mir-3596a
- rno-mir-100
- rno-mir-34b
- rno-mir-190a-2
- rno-mir-26a
